Vein of Galen aneurysmal malformation
Homo sapiens, Human Phenotype Ontology gene annotations

Vein of Galen aneurysmal malformation is a choroidal type of arteriovenous malformation that develops between 6 and 11 weeks of gestation. It results from 1 or more arteriovenous fistulas shunting blood toward the prosencephalic vein of Markowski, the embryonic precursor of the vein of Galen. This abnormal shunt leads to progressive dilation of the vein and prevents its involution and subsequent development into the vein of Galen.

Identifier: HP:0030713
Synonyms: Median prosencephalic arteriovenous fistula; Vein of Galen aneurysm; Vein of Galen malformation
Parent terms: is a Abnormal cerebral vein morphology

Genes with this phenotype in their diseases (6):
- AMOTL1 (angiomotin like 1): craniofaciocardiohepatic syndrome (OMIM:621192, 1/1)
- EDN1 (endothelin 1): Auriculocondylar syndrome (ORPHA:137888, very rare)
- EPHB4 (EPH receptor B4): capillary malformation-arteriovenous malformation 2 (OMIM:618196, very rare)
- GNAI3 (G protein subunit alpha i3): Auriculocondylar syndrome (ORPHA:137888, very rare)
- KLHL20 (kelch like family member 20): neurodevelopmental disorder with early-onset seizures, facial dysmorphism, and behavioral abnormalities (OMIM:621390, 1/13)
- PLCB4 (phospholipase C beta 4): Auriculocondylar syndrome (ORPHA:137888, very rare)
